Granulocytic neutrophil, Blood
Mus musculus, CellMarker 2.0

Papers: Putative cell type discovery from single-cell gene expression data. Nature methods 2020 (PMID 32424270)
Tissue: Blood
Condition: normal

Marker genes (8):
- Elane (elastase, neutrophil expressed): experiment (PMID 32424270)
- Gstm1 (glutathione S-transferase, mu 1): experiment (PMID 32424270)
- Lcn2 (lipocalin 2): experiment (PMID 32424270)
- Ltf (lactotransferrin): experiment (PMID 32424270)
- Lyz2 (lysozyme 2): experiment (PMID 32424270)
- Mpo (myeloperoxidase): experiment (PMID 32424270)
- S100a8 (S100 calcium binding protein A8 (calgranulin A)): experiment (PMID 32424270)
- S100a9 (S100 calcium binding protein A9 (calgranulin B)): experiment (PMID 32424270)
